Organism: Homo sapiens
Source: Enrichr library DisGeNET
Set type: genes associated with a disease
Resource: https://www.disgenet.org

Genes (50):
- AAAS (aladin WD repeat nucleoporin)
- ABCD1 (ATP binding cassette subfamily D member 1)
- AHR (aryl hydrocarbon receptor)
- ANTXR2 (ANTXR cell adhesion molecule 2)
- APC (APC regulator of Wnt signaling pathway)
- COL7A1 (collagen type VII alpha 1 chain)
- COX7B (cytochrome c oxidase subunit 7B)
- CYP11A1 (cytochrome P450 family 11 subfamily A member 1)
- CYP11B1 (cytochrome P450 family 11 subfamily B member 1)
- DKC1 (dyskerin pseudouridine synthase 1)
- GBA1 (glucosylceramidase beta 1)
- GJB6 (gap junction protein beta 6)
- HCCS (holocytochrome c synthase)
- HFE (homeostatic iron regulator)
- HJV (hemojuvelin BMP co-receptor)
- HMGA2 (high mobility group AT-hook 2)
- HRAS (HRas proto-oncogene, GTPase)
- IL12A (interleukin 12A)
- IL12RB1 (interleukin 12 receptor subunit beta 1)
- IRF5 (interferon regulatory factor 5)
- KIT (KIT proto-oncogene, receptor tyrosine kinase)
- KITLG (KIT ligand)
- LEMD3 (LEM domain containing 3)
- MC2R (melanocortin 2 receptor)
- MFN2 (mitofusin 2)
- MMEL1 (membrane metalloendopeptidase like 1)
- MRAP (melanocortin 2 receptor accessory protein)
- MYO5A (myosin VA)
- NDUFB11 (NADH:ubiquinone oxidoreductase subunit B11)
- NHP2 (NHP2 ribonucleoprotein)
- NOD2 (nucleotide binding oligomerization domain containing 2)
- NOP10 (NOP10 ribonucleoprotein)
- NR0B1 (nuclear receptor subfamily 0 group B member 1)
- PANK2 (pantothenate kinase 2)
- PDGFRA (platelet derived growth factor receptor alpha)
- POU2AF1 (POU class 2 homeobox associating factor 1)
- PSMB8 (proteasome 20S subunit beta 8)
- RBM28 (RNA binding motif protein 28)
- RPL27A (ribosomal protein L27a)
- SDHB (succinate dehydrogenase complex iron sulfur subunit B)
- SDHC (succinate dehydrogenase complex subunit C)
- SEC23A (SEC23 homolog A, COPII component)
- SLC29A3 (solute carrier family 29 member 3)
- SPIB (Spi-B transcription factor)
- TFR2 (transferrin receptor 2)
- TNFSF15 (TNF superfamily member 15)
- TNPO3 (transportin 3)
- TP63 (tumor protein p63)
- UROS (uroporphyrinogen III synthase)
- ZMPSTE24 (zinc metallopeptidase STE24)

Set: Hyperpigmentation
